chemical compound accumulation: decreased (cobalt(2+))
Saccharomyces cerevisiae S288C, Saccharomyces Genome Database phenotype annotations

Parent terms: is a chemical compound accumulation: decreased

Genes whose perturbation gives this phenotype (2):
- PHO84 (phosphate transporter PHO84): null, classical genetics PMID:12923174; null, classical genetics, YPD supplemented with CoSO4 (250 uM) PMID:12923174
- HIP1 (histidine permease): null, classical genetics PMID:9790586
